Organism: Mus musculus
Source: miEAA, miRPathDB GO Biological process mature

microRNAs (2):
- mmu-miR-664-3p
- mmu-miR-503-5p

microRNA set: regulation of cell fate commitment
